Set: SKG-IIIA
Species: Homo sapiens
Database: Harmonizome dataset COSMIC Cell Line Gene CNV Profiles
Description: A immortal human uterine cervix-derived cell line cell that has the characteristics: Cervical carcinoma cell line derived from human. TA-4, CA-4, TPA, placental ALP are positive. Regan isoenzyme producing. p53 normal, p51 mutation (+), HLA-A 2402/.TKG0462(Deposited from Tohoku Univ.). (Cell Line Ontology, CLO_0050923)
Set type: cell line
Association: gene-cell line associations by copy number variation of gene across cell lines
Measurement: copy number variation by microarray

High copy number (61):
- CYP4F11 (cytochrome P450 family 4 subfamily F member 11)
- OR10H4 (olfactory receptor family 10 subfamily H member 4)
- CYP4F2 (cytochrome P450 family 4 subfamily F member 2)
- TPM4 (tropomyosin 4)
- LINC00905 (long independently transcribed non-coding RNA 905)
- RAB8A (RAB8A, member RAS oncogene family)
- LINC00661 (long independently transcribed non-coding RNA 661)
- MSI2 (musashi RNA binding protein 2)
- MRPS23 (mitochondrial ribosomal protein S23)
- CUEDC1 (CUE domain containing 1)
- MIR4736 (microRNA 4736)
- DYNLL2 (dynein light chain LC8-type 2)
- SRSF1 (serine and arginine rich splicing factor 1)
- VEZF1 (vascular endothelial zinc finger 1)
- MSX2P1 (msh homeobox 2 pseudogene 1)
- LPO (lactoperoxidase)
- MKS1 (MKS transition zone complex subunit 1)
- SEPTIN4 (septin 4)
- TSPOAP1 (TSPO associated protein 1)
- OR4D1 (olfactory receptor family 4 subfamily D member 1)
- MPO (myeloperoxidase)
- MIR142 (microRNA 142)
- OR4D2 (olfactory receptor family 4 subfamily D member 2)
- EPX (eosinophil peroxidase)
- MTMR4 (myotubularin related protein 4)
- SUPT4H1 (SPT4 homolog, DSIF elongation factor subunit)
- TRIM37 (tripartite motif containing 37)
- TSPOAP1-AS1 (TSPOAP1, SUPT4H1 and RNF43 antisense RNA 1)
- TEX14 (testis expressed 14, intercellular bridge forming factor)
- PPM1E (protein phosphatase, Mg2+/Mn2+ dependent 1E)
- RAD51C (RAD51 paralog C)
- THRSP (thyroid hormone responsive)
- NARS2 (asparaginyl-tRNA synthetase 2, mitochondrial)
- NDUFC2 (NADH:ubiquinone oxidoreductase subunit C2)
- USP35 (ubiquitin specific peptidase 35)
- ALG8 (ALG8 alpha-1,3-glucosyltransferase)
- NDUFC2-KCTD14 (NDUFC2-KCTD14 readthrough)
- KCTD14 (potassium channel tetramerization domain containing 14)
- KCTD21 (potassium channel tetramerization domain containing 21)
- AQP11 (aquaporin 11)
- RSF1 (remodeling and spacing factor 1)
- AAMDC (adipogenesis associated Mth938 domain containing)
- GAB2 (GRB2 associated binding protein 2)
- CLNS1A (chloride nucleotide-sensitive channel 1A)
- PICALM (phosphatidylinositol binding clathrin assembly protein)
- TMEM126A (transmembrane protein 126A)
- CREBZF (CREB/ATF bZIP transcription factor)
- TMEM126B (transmembrane protein 126B)
- CCDC83 (coiled-coil domain containing 83)
- SYTL2 (synaptotagmin like 2)
- CCDC89 (coiled-coil domain containing 89)
- RNF43 (ring finger protein 43)
- HSF5 (heat shock transcription factor 5)
- CCDC90B (coiled-coil domain containing 90B)
- ANKRD42 (ankyrin repeat domain 42)
- PCF11 (PCF11 cleavage and polyadenylation factor subunit)
- DLG2 (discs large MAGUK scaffold protein 2)
- MIR4300 (microRNA 4300)
- SNORA70E (small nucleolar RNA, H/ACA box 70E)
- RAB30 (RAB30, member RAS oncogene family)
- INTS4 (integrator complex subunit 4)

Low copy number (11):
EOMES, CMC1, AZI2, ZCWPW2, LINC00693, GADL1, RBMS3, TGFBR2, ZNF737, ZNF826P, HCG4B
